# Sal003

Organism: Homo sapiens
Source: Probes & Drugs

Targets (13):
- MEN1 (menin 1): biochemical pActivity 4.55
- CYP1A2 (cytochrome P450 family 1 subfamily A member 2): biochemical pActivity 5.4
- CYP2C19 (cytochrome P450 family 2 subfamily C member 19): biochemical pActivity 5.45
- CYP2C9 (cytochrome P450 family 2 subfamily C member 9): biochemical pActivity 6.25
- MAPT (microtubule associated protein tau): biochemical pActivity 4.7
- NPSR1 (neuropeptide S receptor 1): biochemical pActivity 5.2
- LMNA (lamin A/C): biochemical pActivity 4.45
- CYP2D6 (cytochrome P450 family 2 subfamily D member 6 (gene/pseudogene)): biochemical pActivity 5.1
- FTL (ferritin light chain): biochemical pActivity 4.8
- RORC (RAR related orphan receptor C): biochemical pActivity 4.72
- SKA: biochemical pActivity 5.38
- CYP3A4 (cytochrome P450 family 3 subfamily A member 4): biochemical pActivity 5.35
- KMT2A (lysine methyltransferase 2A): biochemical pActivity 4.55
